# abnormal cerebellum lobule morphology

Organism: Mus musculus
Source: Mouse Genome Informatics, Mammalian Phenotype annotations of single-gene genotypes

any structural anomaly of the ten gyri of the cerebellar cortex

Genes whose perturbation gives this phenotype (6):
- Adgrg1 (adhesion G protein-coupled receptor G1): Adgrg1<tm1Lex>/Adgrg1<tm1Lex> PMID:19515912
- Cit (citron): Cit<tm1Fdc>/Cit<tm1Fdc> PMID:11086988
- Grid2 (glutamate receptor, ionotropic, delta 2): Grid2<ts3>/Grid2<ts3> PMID:25250835
- Mid1 (midline 1): Mid1<tm1Mero>/Y PMID:20181585
- Ndufs4 (NADH:ubiquinone oxidoreductase core subunit S4): Ndufs4<tm1.1Rpa>/Ndufs4<tm1.1Rpa> PMID:22653057
- Sema4c (sema domain, immunoglobulin domain (Ig), transmembrane domain (TM) and short cytoplasmic domain, (semaphorin) 4C): Sema4c<tm1Matl>/Sema4c<tm1Matl> PMID:21122816; Sema4c<tm1Matl>/Sema4c<+> PMID:21122816

Further genes annotated to more specific terms (67):
- Myh10 (myosin, heavy polypeptide 10, non-muscle)
- Nfia (nuclear factor I/A)
- Pole4 (polymerase (DNA-directed), epsilon 4 (p12 subunit))
- Map1b (microtubule-associated protein 1B)
- Gli2 (GLI-Kruppel family member GLI2)
- Met (met proto-oncogene, receptor tyrosine kinase)
- Msx2 (msh homeobox 2)
- Neurod4 (neurogenic differentiation 4)
- Rora (RAR-related orphan receptor alpha)
- Sun1 (Sad1 and UNC84 domain containing 1)
- Pomk (protein-O-mannose kinase)
- Fkrp (fukutin related protein)
- Khdrbs1 (KH domain containing, RNA binding, signal transduction associated 1)
- Gli3 (GLI-Kruppel family member GLI3)
- En1 (engrailed 1)
- Atoh1 (atonal bHLH transcription factor 1)
- Fubp1 (far upstream element (FUSE) binding protein 1)
- Cxcr4 (C-X-C motif chemokine receptor 4)
- Otx1 (orthodenticle homeobox 1)
- En2 (engrailed 2)
- Gabrb3 (GABRB3, gamma-aminobutyric acid type A receptor subunit beta 3)
- Pomgnt1 (protein O-linked mannose beta 1,2-N-acetylglucosaminyltransferase)
- Skor2 (SKI family transcriptional corepressor 2)
- Arcn1 (archain 1)
- Zbtb18 (zinc finger and BTB domain containing 18)
- Dscam (DS cell adhesion molecule)
- Cers1 (ceramide synthase 1)
- Cep290 (centrosomal protein 290)
- Foxp2 (forkhead box P2)
- Plxnb2 (plexin B2)
- B4galt2 (UDP-Gal:betaGlcNAc beta 1,4- galactosyltransferase, polypeptide 2)
- Npas3 (neuronal PAS domain protein 3)
- Wwox (WW domain-containing oxidoreductase)
- Unc5c (unc-5 netrin receptor C)
- Cdk5 (cyclin dependent kinase 5)
- Ctnna2 (catenin alpha 2)
- Zic3 (zinc finger protein of the cerebellum 3)
- Dner (delta/notch-like EGF repeat containing)
- Rogdi (rogdi homolog)
- Vldlr (very low density lipoprotein receptor)
- Gnpat (glyceronephosphate O-acyltransferase)
- Ahi1 (Abelson helper integration site 1)
- Ccnd2 (cyclin D2)
- Chd7 (chromodomain helicase DNA binding protein 7)
- Lrp8 (low density lipoprotein receptor-related protein 8, apolipoprotein e receptor)
- Pex2 (peroxisomal biogenesis factor 2)
- Reln (reelin)
- Dab1 (disabled 1)
- Abl1 (Abl proto-oncogene 1, non-receptor tyrosine kinase)
- Zic4 (zinc finger protein of the cerebellum 4)
- Trp53 (transformation related protein 53)
- Tmem176b (transmembrane protein 176B)
- Pax5 (paired box 5)
- Plcb4 (phospholipase C, beta 4)
- Lmx1a (LIM homeobox transcription factor 1 alpha)
- Lmnb2 (lamin B2)
- Zfp423 (zinc finger protein 423)
- tmgc32
- Gas1 (growth arrest specific 1)
- Chmp1a (charged multivesicular body protein 1A)
- Kcnj6 (potassium inwardly-rectifying channel, subfamily J, member 6)
- mea (meander tail)
- Nfib (nuclear factor I/B)
- Fign (fidgetin)
- Zic1 (zinc finger protein of the cerebellum 1)
- Cbll
- Pou1f1 (POU domain, class 1, transcription factor 1)

Identifier: MP:0009964
Synonyms: abnormal cerebellar folia morphology; abnormal cerebellar gyri morphology
Parent terms: is a abnormal cerebellar cortex morphology
Child terms with annotated genes: abnormal cerebellar foliation (61); absent cerebellar lobules (5); abnormal cerebellum vermis lobule morphology (9); abnormal cerebellum hemisphere lobule morphology (3)
